Organism: Homo sapiens
Source: Gene Ontology annotations (part 12 of 12)
Aspect: cellular component
Further genes annotated only to more specific terms: 1052
Evidence codes: EXP inferred from experiment; HDA high-throughput direct assay; IBA biological aspect of ancestor; IC inferred by curator; IDA direct assay; IEA electronic annotation; IGI genetic interaction; IMP mutant phenotype; IPI physical interaction; ISO sequence orthology; ISS sequence or structural similarity; NAS non-traceable author statement; TAS traceable author statement

Complexes and other annotated entities, continued:
- bZIP transcription factor complex, ATF2-ATF2: located in, NAS PMID:23661758
- bZIP transcription factor complex, ATF2-ATF3: located in, NAS PMID:23661758
- bZIP transcription factor complex, ATF2-ATF4: located in, NAS PMID:23661758
- bZIP transcription factor complex, ATF2-ATF7: located in, NAS PMID:23661758
- bZIP transcription factor complex, ATF2-BACH1: located in, NAS PMID:20102225
- bZIP transcription factor complex, ATF2-BATF: located in, NAS PMID:23661758
- bZIP transcription factor complex, ATF2-BATF3: located in, NAS PMID:20102225
- bZIP transcription factor complex, ATF2-DDIT3: located in, NAS PMID:20102225
- bZIP transcription factor complex, ATF2-FOS: located in, NAS PMID:20102225
- bZIP transcription factor complex, ATF2-FOSL1: located in, NAS PMID:28186491
- bZIP transcription factor complex, ATF2-FOSL2: located in, NAS PMID:20102225
- bZIP transcription factor complex, ATF2-JDP2: located in, EXP PMID:11231009
- bZIP transcription factor complex, ATF2-JUN: located in, NAS PMID:20102225
- bZIP transcription factor complex, ATF2-JUNB: located in, NAS PMID:20102225
- bZIP transcription factor complex, ATF2-JUND: located in, NAS PMID:20102225
- bZIP transcription factor complex, ATF3-ATF3: located in, IDA PMID:7515060
- bZIP transcription factor complex, ATF3-ATF4: located in, NAS PMID:28186491
- bZIP transcription factor complex, ATF3-ATF7: located in, NAS PMID:20102225
- bZIP transcription factor complex, ATF3-BATF: located in, NAS PMID:23661758
- bZIP transcription factor complex, ATF3-BATF3: located in, NAS PMID:20102225
- bZIP transcription factor complex, ATF3-CEBPA: located in, NAS PMID:23661758
- bZIP transcription factor complex, ATF3-CEBPB: located in, NAS PMID:20102225
- bZIP transcription factor complex, ATF3-CEBPE: located in, NAS PMID:23661758
- bZIP transcription factor complex, ATF3-CEBPG: located in, NAS PMID:20102225
- bZIP transcription factor complex, ATF3-DDIT3: located in, NAS PMID:8622660
- bZIP transcription factor complex, ATF3-FOS: located in, NAS PMID:23661758
- bZIP transcription factor complex, ATF3-FOSL1: located in, NAS PMID:23661758
- bZIP transcription factor complex, ATF3-FOSL2: located in, NAS PMID:20102225
- bZIP transcription factor complex, ATF3-JUN: located in, NAS PMID:20102225
- bZIP transcription factor complex, ATF3-JUNB: located in, NAS PMID:20102225
- bZIP transcription factor complex, ATF3-MAFF: located in, NAS PMID:23661758
- bZIP transcription factor complex, ATF3-MAFG: located in, NAS PMID:23661758
- bZIP transcription factor complex, ATF4-ATF4: located in, NAS PMID:23661758
- bZIP transcription factor complex, ATF4-BATF: located in, NAS PMID:23661758
- bZIP transcription factor complex, ATF4-BATF2: located in, NAS PMID:23661758
- bZIP transcription factor complex, ATF4-BATF3: located in, NAS PMID:23661758
- bZIP transcription factor complex, ATF4-CEBPA: located in, NAS PMID:23661758
- bZIP transcription factor complex, ATF4-CEBPB: located in, NAS PMID:20102225
- bZIP transcription factor complex, ATF4-CEBPD: located in, NAS PMID:20102225
- bZIP transcription factor complex, ATF4-CEBPE: located in, NAS PMID:23661758
- bZIP transcription factor complex, ATF4-CEBPG: located in, NAS PMID:23661758
- bZIP transcription factor complex, ATF4-CREB1: located in, NAS PMID:12871976
- bZIP transcription factor complex, ATF4-CREB3: located in, NAS PMID:23661758
- bZIP transcription factor complex, ATF4-CREBZF: located in, NAS PMID:23661758
- bZIP transcription factor complex, ATF4-DDIT3: located in, NAS PMID:23661758
- bZIP transcription factor complex, ATF4-FOS: located in, NAS PMID:23661758
- bZIP transcription factor complex, ATF4-FOSL1: located in, NAS PMID:23661758
- bZIP transcription factor complex, ATF4-JUN: located in, NAS PMID:23661758
- bZIP transcription factor complex, ATF4-JUNB: located in, NAS PMID:23661758
- bZIP transcription factor complex, ATF4-MAF: located in, NAS PMID:23661758
- bZIP transcription factor complex, ATF4-MAFB: located in, NAS PMID:23661758
- bZIP transcription factor complex, ATF4-NFE2: located in, NAS PMID:23661758
- bZIP transcription factor complex, ATF4-NFE2L1: located in, NAS PMID:20102225
- bZIP transcription factor complex, ATF4-NFE2L2: located in, NAS PMID:23661758
- bZIP transcription factor complex, ATF4-NFE2L3: located in, NAS PMID:20102225
- bZIP transcription factor complex, ATF5-BATF: located in, NAS PMID:20102225
- bZIP transcription factor complex, ATF5-CEBPA: located in, NAS PMID:23661758
- bZIP transcription factor complex, ATF5-CEBPE: located in, NAS PMID:23661758
- bZIP transcription factor complex, ATF5-CEBPG: located in, NAS PMID:23661758
- bZIP transcription factor complex, ATF6-ATF6: located in, NAS PMID:23661758
- bZIP transcription factor complex, ATF6-ATF6B: located in, NAS PMID:23661758
- bZIP transcription factor complex, ATF6-XBP1: located in, NAS PMID:23661758
- bZIP transcription factor complex, ATF6B-ATF6B: located in, NAS PMID:23661758
- bZIP transcription factor complex, ATF6B-CREBZF: located in, NAS PMID:23661758
- bZIP transcription factor complex, ATF6B-XBP1: located in, NAS PMID:23661758
- bZIP transcription factor complex, ATF7-ATF7: located in, NAS PMID:20102225
- bZIP transcription factor complex, ATF7-BACH1: located in, NAS PMID:20102225
- bZIP transcription factor complex, ATF7-CEBPG: located in, NAS PMID:20102225
- bZIP transcription factor complex, ATF7-DDIT3: located in, NAS PMID:20102225
- bZIP transcription factor complex, ATF7-FOS: located in, NAS PMID:20102225
- bZIP transcription factor complex, ATF7-FOSL2: located in, NAS PMID:20102225
- bZIP transcription factor complex, ATF7-JUN: located in, NAS PMID:20102225
- bZIP transcription factor complex, ATF7-JUNB: located in, NAS PMID:20102225
- bZIP transcription factor complex, ATF7-JUND: located in, NAS PMID:20102225
- bZIP transcription factor complex, ATF7-NFE2: located in, NAS PMID:20102225
- bZIP transcription factor complex, ATF7-NFE2L1: located in, NAS PMID:20102225
- bZIP transcription factor complex, BACH1-BACH1: located in, NAS PMID:23661758
- bZIP transcription factor complex, BACH1-BATF: located in, NAS PMID:20102225
- bZIP transcription factor complex, BACH1-CREB1: located in, NAS PMID:20102225
- bZIP transcription factor complex, BACH1-DDIT3: located in, NAS PMID:23661758
- bZIP transcription factor complex, BACH1-FOS: located in, NAS PMID:20102225
- bZIP transcription factor complex, BACH1-MAF: located in, NAS PMID:23661758
- bZIP transcription factor complex, BACH1-MAFB: located in, NAS PMID:23661758
- bZIP transcription factor complex, BACH1-MAFF: located in, NAS PMID:23661758
- bZIP transcription factor complex, BACH1-MAFG: located in, NAS PMID:23661758
- bZIP transcription factor complex, BACH1-MAFK: located in, NAS PMID:23661758
- bZIP transcription factor complex, BACH2-BACH2: located in, NAS PMID:27052415
- bZIP transcription factor complex, BACH2-BATF3: located in, NAS PMID:23661758
- bZIP transcription factor complex, BACH2-MAF: located in, NAS PMID:23661758
- bZIP transcription factor complex, BACH2-MAFB: located in, NAS PMID:23661758
- bZIP transcription factor complex, BACH2-MAFF: located in, NAS PMID:23661758
- bZIP transcription factor complex, BACH2-MAFG: located in, NAS PMID:23661758
- bZIP transcription factor complex, BACH2-MAFK: located in, NAS PMID:23661758
- bZIP transcription factor complex, BACH2-NFE2L1: located in, NAS PMID:23661758
- bZIP transcription factor complex, BACH2-NFE2L3: located in, NAS PMID:23661758
- bZIP transcription factor complex, BATF-BATF: located in, NAS PMID:23661758
- bZIP transcription factor complex, BATF-BATF3: located in, NAS PMID:23661758
- bZIP transcription factor complex, BATF-CEBPA: located in, NAS PMID:23661758
- bZIP transcription factor complex, BATF-CEBPB: located in, NAS PMID:20102225
- bZIP transcription factor complex, BATF-CEBPD: located in, NAS PMID:20102225
- bZIP transcription factor complex, BATF-CEBPE: located in, NAS PMID:23661758
- bZIP transcription factor complex, BATF-CEBPG: located in, NAS PMID:23661758
- bZIP transcription factor complex, BATF-DBP: located in, NAS PMID:23661758
- bZIP transcription factor complex, BATF-DDIT3: located in, NAS PMID:23661758
- bZIP transcription factor complex, BATF-HLF: located in, NAS PMID:23661758
- bZIP transcription factor complex, BATF-JUN: located in, NAS PMID:23661758
- bZIP transcription factor complex, BATF-JUNB: located in, NAS PMID:23661758
- bZIP transcription factor complex, BATF-JUND: located in, NAS PMID:20102225
- bZIP transcription factor complex, BATF-NFE2L1: located in, NAS PMID:20102225
- bZIP transcription factor complex, BATF-NFIL3: located in, NAS PMID:23661758
- bZIP transcription factor complex, BATF2-CEBPA: located in, NAS PMID:23661758
- bZIP transcription factor complex, BATF2-CEBPE: located in, NAS PMID:23661758
- bZIP transcription factor complex, BATF2-CEBPG: located in, NAS PMID:23661758
- bZIP transcription factor complex, BATF2-DBP: located in, NAS PMID:23661758
- bZIP transcription factor complex, BATF2-DDIT3: located in, NAS PMID:23661758
- bZIP transcription factor complex, BATF2-HLF: located in, NAS PMID:23661758
- bZIP transcription factor complex, BATF2-JUN: located in, NAS PMID:23661758
- bZIP transcription factor complex, BATF2-JUNB: located in, NAS PMID:23661758
- bZIP transcription factor complex, BATF2-MAFF: located in, NAS PMID:23661758
- bZIP transcription factor complex, BATF3-BATF3: located in, NAS PMID:23661758
- bZIP transcription factor complex, BATF3-CEBPA: located in, NAS PMID:23661758
- bZIP transcription factor complex, BATF3-CEBPB: located in, NAS PMID:20102225
- bZIP transcription factor complex, BATF3-CEBPD: located in, NAS PMID:20102225
- bZIP transcription factor complex, BATF3-CEBPE: located in, NAS PMID:23661758
- bZIP transcription factor complex, BATF3-CEBPG: located in, NAS PMID:23661758
- bZIP transcription factor complex, BATF3-CREB3: located in, NAS PMID:20102225
- bZIP transcription factor complex, BATF3-DBP: located in, NAS PMID:23661758
- bZIP transcription factor complex, BATF3-DDIT3: located in, NAS PMID:23661758
- bZIP transcription factor complex, BATF3-HLF: located in, NAS PMID:23661758
- bZIP transcription factor complex, BATF3-JUN: located in, NAS PMID:23661758
- bZIP transcription factor complex, BATF3-JUNB: located in, NAS PMID:23661758
- bZIP transcription factor complex, BATF3-JUND: located in, NAS PMID:20102225
- bZIP transcription factor complex, BATF3-MAFF: located in, NAS PMID:23661758
- bZIP transcription factor complex, BATF3-MAFG: located in, NAS PMID:23661758
- bZIP transcription factor complex, CEBPA-CEBPA: located in, IDA PMID:11242107
- bZIP transcription factor complex, CEBPA-CEBPB: located in, NAS PMID:20102225
- bZIP transcription factor complex, CEBPA-DDIT3: located in, NAS PMID:8657121
- bZIP transcription factor complex, CEBPB-CEBPB: located in, IDA PMID:20829347
- bZIP transcription factor complex, CEBPB-DDIT3: located in, NAS PMID:8657121
- bZIP transcription factor complex, CEBPD-CEBPD: located in, NAS PMID:20102225
- bZIP transcription factor complex, CEBPE-CEBPE: located in, NAS PMID:28186491
- bZIP transcription factor complex, CEBPG-CEBPG: located in, NAS PMID:23661758
- bZIP transcription factor complex, FOS-JUN: located in, IDA PMID:9443941
- bZIP transcription factor complex, JUN-JUN: located in, IDA PMID:21113145
- c-Myb-C/EBPbeta complex: located in, NAS PMID:20829347
- c-MYC-BIN1 complex: located in, IDA PMID:8782822
- C-to-U editosome complex: located in, IDA PMID:12881431
- Caspase-7 complex: located in, IDA PMID:17167422
- CDT1-Geminin complex: located in, NAS PMID:19906994
- CLOCK-BMAL1 transcription complex: located in, IDA PMID:23229515
- CLOCK-BMAL2 transcription complex: located in, IDA PMID:12738229
- CMG helicase complex: located in, IDA PMID:22474384
- COP9 signalosome variant 1: located in, IDA PMID:24421388
- Core mediator complex: located in, IDA PMID:24882805
- CRL4-DDB2 E3 ubiquitin ligase complex, CUL4A variant: located in, NAS PMID:22118460
- CRL4-DDB2 E3 ubiquitin ligase complex, CUL4B variant: located in, NAS PMID:22118460
- CSL-NOTCH1-MAML transcriptional activation complex: located in, IDA PMID:32601208
- DBF4-dependent CDC7 kinase complex: located in, NAS PMID:38865090
- DNA (cytosine-5)-methyltransferase 3A complex: located in, NAS PMID:25383530
- DNA (cytosine-5)-methyltransferase 3B complex: located in, NAS PMID:32083663
- DNA fragmentation factor complex: located in, IDA PMID:15572351
- DNA ligase IV complex: located in, NAS PMID:19332554
- DNA replication factor C complex, ATAD5 variant: located in, NAS PMID:38871854
- DNA replication factor C complex, CHTF18 variant: located in, NAS PMID:38669181
- DNA-directed RNA polymerase I complex: located in, NAS PMID:23150253
- DNA-directed RNA polymerase II complex: located in, IDA PMID:9852112
- DNA-directed RNA polymerase II complex, Pol II(G) variant: located in, IDA PMID:30190595
- DNA-directed RNA polymerase III complex, POLR3G variant: located in, NAS PMID:33558764
- DNA-directed RNA polymerase III complex, POLR3GL variant: located in, NAS PMID:33558764
- DREAM transcriptional repressor complex, RBL1 variant: located in, NAS PMID:23842645
- DREAM transcriptional repressor complex, RBL2 variant: located in, NAS PMID:23842645
- DSIF transcription elongation factor complex: located in, IDA PMID:9450929
- E2F6-DP1 transcriptional repressor complex: located in, IDA PMID:9704927
- ERalpha-NCOA2 activated estrogen receptor complex: located in, NAS PMID:26733313
- Exon junction subcomplex MAGOH-Y14: located in, NAS PMID:21289489
- Exon junction subcomplex MAGOHB-Y14: located in, NAS PMID:21289489
- Exosome complex, DIS3 variant: located in, IDA PMID:20531386
- FACT complex: located in, IDA PMID:9489704
- FOXO3-MYC complex: located in, IDA PMID:18393360
- FOXP1-FOXP2 transcription factor complex: located in, IDA PMID:25027557
- FOXP1-FOXP4 transcription factor complex: located in, IDA PMID:25027557
- FOXP2-FOXP4 transcription factor complex: located in, IDA PMID:25027557
- FOXP4 transcription factor homodimer: located in, IDA PMID:25027557
- General transcription factor complex TFIIA: located in, IDA PMID:10022900
- General transcription factor complex TFIID: located in, EXP PMID:23332750
- General transcription factor TFIIB-TBP complex: located in, IDA PMID:10619841
- General transcription factor TFIIE complex: located in, IDA PMID:2251258
- General transcription factor TFIII3B complex, BRF1 variant: located in, NAS PMID:11121026
- General transcription factor TFIII3B complex, BRF2 variant: located in, NAS PMID:28743884
- General transcription factor TFIIIC complex: located in, IDA PMID:17409385
- GINS complex: located in, NAS PMID:17467990
- HEMK2: located in, IDA PMID:34948388; ISS; IEA
- Histone pre-RNA core cleavage complex: located in, NAS PMID:34230059
- HSALNT0215961: located in, IEA
- HSALNT0215973: located in, IEA
- HSALNT0268344: located in, IEA
- HSALNT0268345: located in, IEA
- HSALNT0276329: located in, IEA
- HSALNT0276330: located in, IEA
- HSALNT0276331: located in, IEA
- HSALNT0276342: located in, IEA
- HSALNT0276343: located in, IEA
- HSALNT0276349: located in, IEA
- HSALNT0276350: located in, IEA
- HSALNT0276351: located in, IEA
- HSALNT0276369: located in, IEA
- HSALNT0379222: located in, IEA
- HSALNT0379223: located in, IEA
- HSALNT0379226: located in, IEA
- HSALNT0379227: located in, IEA
- HSALNT0379228: located in, IEA
- HSALNT0379229: located in, IEA
- HSALNT0379230: located in, IEA
- HSALNT0379231: located in, IEA
- HSALNT0379232: located in, IEA
- HSALNT0379233: located in, IEA
- HSALNT0379234: located in, IEA
- HSALNT0379235: located in, IEA
- HSALNT0379236: located in, IEA
- HSALNT0379237: located in, IEA
- HSALNT0379238: located in, IEA
- HSALNT0398369: located in, IEA
- HSALNT0398489: located in, IEA
- HSALNT0401518: located in, IEA
- HSALNT0401519: located in, IEA
- HSALNT0401520: located in, IEA
- HSALNT0401521: located in, IEA
- HSALNT0401522: located in, IEA
- HSALNT0401523: located in, IEA
- HSALNT0401524: located in, IEA
- HSALNT0401525: located in, IEA
- HSALNT0401526: located in, IEA
- HSALNT0401532: located in, IEA
- HSALNT0401534: located in, IEA
- HSALNT0401535: located in, IEA
- HSALNT0401537: located in, IEA
- HSALNT0401538: located in, IEA
- HSALNT0401540: located in, IEA
- HSALNT0405308: located in, IEA
- HSALNT0405309: located in, IEA
- HSALNT0405310: located in, IEA
- HSALNT0405311: located in, IEA
- HSALNT0405312: located in, IEA
- HSALNT0405313: located in, IEA
- HSALNT0405314: located in, IEA
- HSALNT0405315: located in, IEA
- HSALNT0405316: located in, IEA
- HSALNT0405317: located in, IEA
- HSALNT0405335: located in, IEA
- HSALNT0405336: located in, IEA
- HSALNT0405337: located in, IEA
- HSALNT0405338: located in, IEA
- HSALNT0405340: located in, IEA
- HSALNT0405341: located in, IEA
- HSALNT0405342: located in, IEA
- HSALNT0405343: located in, IEA
- HSALNT0405344: located in, IEA
- HSALNT0405345: located in, IEA
- HSALNT0405346: located in, IEA
- HSALNT0405348: located in, IEA
- HSALNT0405349: located in, IEA
- Hypoxia-inducible transcription factor complex, HIF1: located in, IDA PMID:10085255
- IDAS-Geminin complex: located in, IDA PMID:21543332
- IL37-SMAD3 transcriptional repressor complex: located in, IPI PMID:20935647
- Integrator core complex: located in, NAS PMID:32647223
- Integrator-PP2A complex: located in, NAS PMID:32647223
- Kinetochore CCAN complex: located in, NAS PMID:36085283
- Kinetochore MIS12 complex: located in, NAS PMID:21633384
- Ku70:Ku80 complex: located in, IDA PMID:24095731
- L3MBTL1 complex: located in, IDA PMID:17540172
- LHRI_LNC725.16: located in, IEA
- LHRI_LNC725.18: located in, IEA
- lncAB360.1: located in, IEA
- long non-coding RNA NONHSAT192179.1: located in, IEA
- long non-coding RNA NONHSAT192180.1: located in, IEA
- MAD-MAX transcriptional repressor complex: located in, IDA PMID:10723141
- Major Spliceosomal B complex: located in, NAS PMID:30975767
- maternally expressed 8, small nucleolar RNA host gene: located in, IEA
- MCM8-MCM9 DNA helicase complex: located in, IDA PMID:26300262
- Methyltransferase complex, METTL3-METTL14: located in, IPI PMID:24316715
- METTL5 (methyltransferase 5, N6-adenosine): located in, IDA PMID:31564433; IDA PMID:34948388; IEA
- MGA-MAX transcriptional repressor complex: located in, NAS PMID:10601024
- MIR493 cluster host gene: located in, IEA
- MLXIP-MLX transcription factor complex: located in, NAS PMID:11073985
- MLXIPL: is active in, IBA | located in, NAS PMID:10780788; NAS PMID:17148476; ISS; IEA; 1 more
- MNT-MAX transcriptional repressor complex: located in, IDA PMID:9184233
- MNT-MLX transcriptional repressor complex: located in, NAS PMID:10593926
- MORF1 histone acetyltransferase complex: located in, IDA PMID:18794358
- MOZ1 histone acetyltransferase complex: located in, IDA PMID:18794358
- mRNA cap guanine-N7 methyltransferase complex: located in, IDA PMID:30021884
- MSL histone acetyltransferase complex: located in, IDA PMID:16227571
- MutLalpha endonuclease complex: located in, IPI PMID:16873062
- MXD1-MLX transcriptional repressor complex: located in, NAS PMID:10593926
- MXD3-MAX transcriptional repressor complex: located in, NAS PMID:24384812
- MXD4-MAX transcriptional repressor complex: located in, NAS PMID:24384812
- MXD4-MLX transcriptional repressor complex: located in, NAS PMID:10593926
- Myb-MuvB transcriptional activation complex: located in, NAS PMID:22391450
- Myb-MuvB-FOXM1 transcriptional activation complex: located in, NAS PMID:22391450
- MYC-MAX transcriptional activator complex: located in, NAS PMID:8425218
- MYCL-MAX transcriptional activator complex: located in, NAS PMID:24384812
- MYCN-MAX transcriptional activator complex: located in, NAS PMID:10597290
- myocardial infarction associated transcript: located in, IEA
- myocardial infarction associated transcript, transcript variant 2 (MIAT): located in, IEA
- myocardial infarction associated transcript, transcript variant 3 (MIAT): located in, IEA
- myocardial infarction associated transcript, transcript variant 4 (MIAT): located in, IEA
- Negative cofactor 2 transcriptional regulator complex: located in, NAS PMID:11461703
- NELF negative elongation factor complex: located in, IDA PMID:12612062
- non-coding RNA: located in, IEA
- non-protein coding lnc-CRYBA4-52:18: located in, IEA
- non-protein coding lnc-CRYBA4-52:23: located in, IEA
- non-protein coding lnc-CRYBA4-52:28: located in, IEA
- non-protein coding lnc-CRYBA4-52:29: located in, IEA
- non-protein coding lnc-CRYBA4-52:31: located in, IEA
- non-protein coding lnc-CRYBA4-52:32: located in, IEA
- non-protein coding lnc-CRYBA4-52:33: located in, IEA
- non-protein coding lnc-CRYBA4-52:34: located in, IEA
- non-protein coding lnc-CRYBA4-52:37: located in, IEA
- non-protein coding lnc-CRYBA4-52:42: located in, IEA
- non-protein coding lnc-CRYBA4-52:48: located in, IEA
- non-protein coding lnc-CRYBA4-52:50: located in, IEA
- non-protein coding lnc-CRYBA4-52:51: located in, IEA
- non-protein coding lnc-CRYBA4-52:7: located in, IEA
- novel transcript: located in, IEA
- Nuclear cap-binding complex: located in, IDA PMID:8069914
- Nuclear exosome complex, DIS3-EXOSC10 variant: located in, IDA PMID:20531386
- Nuclear exosome targeting complex: located in, IDA PMID:21855801
- Nuclear export complex FRAT1-GSK3B: located in, IDA PMID:12223487
- Nuclear histone-HAT1-associated multichaperone complex, ASF1A variant: located in, NAS PMID:30177573
- Nuclear histone-HAT1-associated multichaperone complex, ASF1B variant: located in, NAS PMID:30177573
- Nuclear meiotic cohesin complex, RAD21 variant: located in, NAS PMID:32409525
- Nuclear meiotic cohesin complex, RAD21L1 variant: located in, NAS PMID:32409525
- Nuclear meiotic cohesin complex, REC8 variant: located in, NAS PMID:32409525
- Nuclear mitotic cohesin complex, STAG1 variant: located in, NAS PMID:32409525
- Nuclear mitotic cohesin complex, STAG2 variant: located in, NAS PMID:32409525
- Nuclear origin recognition complex: located in, NAS PMID:32808929
- Nucleolar ribonuclease P complex: located in, NAS PMID:30454648
- NuRF chromatin remodeling complex: located in, NAS PMID:14609955
- NXF1-NXT1 mRNA nuclear export factor complex: located in, IDA PMID:25628361
- PA200-20S single-capped proteasome: located in, NAS PMID:32134919
- PA200-20S-PA200 double-capped proteasome complex: located in, NAS PMID:32134919
- PA28-gamma double-capped 20S proteasome complex: located in, NAS PMID:35858375
- PA28-gamma single-capped 20S proteasome complex: located in, NAS PMID:35858375
- PAF1 complex: located in, IDA PMID:20178742
- Pantothenate kinase 3 complex: located in, IPI PMID:17631502
- partial MEG8: located in, IEA
- PCNA homotrimer: located in, IDA PMID:24939902
- Piccolo NuA4 histone acetyltransferase complex: located in, NAS PMID:14966270
- Poly(A) tail exosome targeting complex, RBM26 variant: located in, NAS PMID:35048984
- Poly(A) tail exosome targeting complex, RBM27 variant: located in, NAS PMID:35048984
- Polycomb repressive complex 2.1, EZH1-RBBP4-PCL1-EPOP variant: located in, NAS PMID:35800061
- Polycomb repressive complex 2.1, EZH1-RBBP4-PCL1-PALI1 variant: located in, NAS PMID:35800061
- Polycomb repressive complex 2.1, EZH1-RBBP4-PCL2-EPOP variant: located in, NAS PMID:35800061
- Polycomb repressive complex 2.1, EZH1-RBBP4-PCL2-PALI1 variant: located in, NAS PMID:35800061
- Polycomb repressive complex 2.1, EZH1-RBBP4-PCL3-EPOP variant: located in, NAS PMID:35800061
- Polycomb repressive complex 2.1, EZH1-RBBP4-PCL3-PALI1 variant: located in, NAS PMID:35800061
- Polycomb repressive complex 2.1, EZH1-RBBP7-PCL1-EPOP variant: located in, NAS PMID:35800061
- Polycomb repressive complex 2.1, EZH1-RBBP7-PCL1-PALI1 variant: located in, NAS PMID:35800061
- Polycomb repressive complex 2.1, EZH1-RBBP7-PCL2-EPOP variant: located in, NAS PMID:35800061
- Polycomb repressive complex 2.1, EZH1-RBBP7-PCL2-PALI1 variant: located in, NAS PMID:35800061
- Polycomb repressive complex 2.1, EZH1-RBBP7-PCL3-EPOP variant: located in, NAS PMID:35800061
- Polycomb repressive complex 2.1, EZH1-RBBP7-PCL3-PALI1 variant: located in, NAS PMID:35800061
- Polycomb repressive complex 2.1, EZH2-RBBP4-PCL1-EPOP variant: located in, NAS PMID:35800061
- Polycomb repressive complex 2.1, EZH2-RBBP4-PCL1-PALI1 variant: located in, NAS PMID:35800061
- Polycomb repressive complex 2.1, EZH2-RBBP4-PCL2-EPOP variant: located in, NAS PMID:35800061
- Polycomb repressive complex 2.1, EZH2-RBBP4-PCL2-PALI1 variant: located in, NAS PMID:35800061
- Polycomb repressive complex 2.1, EZH2-RBBP4-PCL3-EPOP variant: located in, NAS PMID:35800061
- Polycomb repressive complex 2.1, EZH2-RBBP7-PCL1-EPOP variant: located in, NAS PMID:35800061
- Polycomb repressive complex 2.1, EZH2-RBBP7-PCL1-PALI1 variant: located in, NAS PMID:35800061
- Polycomb repressive complex 2.1, EZH2-RBBP7-PCL2-EPOP variant: located in, NAS PMID:35800061
- Polycomb repressive complex 2.1, EZH2-RBBP7-PCL3-EPOP variant: located in, NAS PMID:35800061
- Polycomb repressive complex 2.1,EZH2-RBBP4-PCL3-PALI1 variant: located in, NAS PMID:35800061
- Polycomb repressive complex 2.1,EZH2-RBBP7-PCL2-PALI1 variant: located in, NAS PMID:35800061
- Polycomb repressive complex 2.1,EZH2-RBBP7-PCL3-PALI1 variant: located in, NAS PMID:35800061
- Polycomb repressive complex 2.2, EZH1-RBBP4 variant: located in, NAS PMID:33514705
- Polycomb repressive complex 2.2, EZH1-RBBP7 variant: located in, NAS PMID:33514705
- Polycomb repressive complex 2.2, EZH2-RBBP4 variant: located in, NAS PMID:29348366
- Polycomb repressive complex 2.2, EZH2-RBBP7 variant: located in, NAS PMID:29348366
- Positive transcription elongation factor B, CDK9-cyclinT1 complex: located in, IDA PMID:16109376
- Positive transcription elongation factor B, CDK9-cyclinT2a complex: located in, IDA PMID:9499409
- Positive transcription elongation factor B, CDK9-cyclinT2b complex: located in, IDA PMID:9499409
- PREDICTED lncRNA (TCONS_00176739): located in, IEA
- PREDICTED lncRNA (TCONS_00176741): located in, IEA
- PREDICTED lncRNA (TCONS_00176746): located in, IEA
- PREDICTED lncRNA (TCONS_00176748): located in, IEA
- PREDICTED lncRNA (TCONS_00176749): located in, IEA
- PREDICTED lncRNA (TCONS_00176750): located in, IEA
- PREDICTED lncRNA (TCONS_00176751): located in, IEA
- PREDICTED lncRNA (TCONS_00176752): located in, IEA
- PRMT5 methylosome complex, CLNS1A variant: located in, IDA PMID:21081503
- PSAP splicing-associated complex: located in, NAS PMID:29934576
- RB1-E2F1-DP1 transcriptional repressor complex: located in, IDA PMID:1531329
- Replication fork protection complex: located in, IDA PMID:17102137
- RFX gene regulatory complex: located in, IDA PMID:10938133
- Rixosome RNA degradation complex: located in, IDA PMID:35355014
- RSF complex: located in, IDA PMID:12972596
- SAGA complex, KAT2A variant: located in, IDA PMID:11564863
- SCC2-SCC4 cohesin loader complex: located in, IDA PMID:16802858
- SF1-U2AF65 splicing factor complex: located in, NAS PMID:17024186
- SF3A complex: located in, IDA PMID:21349847
- SF3B complex: located in, IDA PMID:27720643
- SIN3A histone deacetylase complex: located in, NAS PMID:28554894
- SIN3A histone deacetylase complex, ES cell-specific variant: located in, NAS PMID:28554894
- SIN3B histone deacetylase complex: located in, NAS PMID:28554894
- SNIP1/SkIP associated RNA-processing complex: located in, IDA PMID:18794151
- SOSS1 complex: located in, IDA PMID:19683501
- SOSS2 complex: located in, IDA PMID:19683501
- sRNA (ENSG00000274760.1): located in, IEA
- sRNA (ENSG00000275134.1): located in, IEA
- sRNA (ENSG00000275942.1): located in, IEA
- sRNA (ENSG00000276225.1): located in, IEA
- sRNA (ENSG00000276991.1): located in, IEA
- sRNA (ENSG00000277830.1): located in, IEA
- sRNA (ENSG00000277941.1): located in, IEA
- sRNA (ENSG00000277967.1): located in, IEA
- sRNA (ENSG00000278404.1): located in, IEA
- TDRD3-TOP3B type IA topoisomerase complex: located in, IDA PMID:23912945
- THUMPD2-TRM112 methyltransferase complex: located in, IDA PMID:34948388
- TRAMP complex, TENT4A-ZCCHC7 variant: located in, NAS PMID:21855801
- TRAMP complex, TENT4B-ZCCHC7 variant: located in, NAS PMID:21855801
- tRNA (adenine(58)-N(1))-methyltransferase complex: located in, NAS PMID:16043508
- tRNA-splicing ligase complex: located in, NAS PMID:21311021
- TTT complex: located in, NAS PMID:20810650
- U1 small nuclear ribonucleoprotein complex: located in, NAS PMID:21113136
- U2 small nuclear ribonucleoprotein complex: located in, NAS PMID:31744343
- U4/U6.U5 small nuclear ribonucleoprotein complex: located in, NAS PMID:30975767
- UBC13-MMS2 ubiquitin-conjugating enzyme E2 complex: located in, IDA PMID:16129784
- USP12-WDR20 deubiquitinase complex: located in, NAS PMID:30466959
- UV DNA damage recognition complex DBB1-DBB2: located in, IDA PMID:14751237
- WMM N6-adenosine-methyltransferase complex: located in, NAS PMID:29507755
- XRCC1 DNA repair complex: located in, NAS PMID:33087283
- ZNFX1 antisense RNA 1: located in, IEA

GO term: nucleus
A membrane-bounded organelle of eukaryotic cells in which chromosomes are housed and replicated. In most cells, the nucleus contains all of the cell's chromosomes except the organellar chromosomes, and is the site of RNA synthesis and processing. In some species, or in specialized cell types, RNA metabolism or DNA replication may be absent.
Identifier: GO:0005634
Synonyms: cell nucleus
Parent terms: is a intracellular membrane-bounded organelle
Child terms with annotated genes: nuclear envelope (464); nuclear microtubule (1); nuclear lumen (4327); nuclear inclusion body (12); germ cell nucleus (33); megasporocyte nucleus (2); pronucleus (16); nuclear protein-containing complex (1490)
